Organism: Homo sapiens
Source: Harmonizome dataset GO Molecular Function Annotations 2025
Set type: molecular function
Association: gene-molecular function associations from curated gene annotations
Measurement: association by literature curation

Genes (12):
HYAL3, NAGLU, HYAL2, HEXA, HYAL4, CEMIP2, CEMIP, HEXB, OGA, NAGA, SPAM1, HEXD

Gene list: hexosaminidase activity
Catalysis of the cleavage of hexosamine or N-acetylhexosamine residues (e.g. N-acetylglucosamine) residues from gangliosides or other glycoside oligosaccharides. (Gene Ontology, GO_0015929)
Link: http://amigo.geneontology.org/amigo/term/GO:0015929
